Gene set: modulation by virus of host gene expression
Species: Homo sapiens
Database: Harmonizome dataset GO Biological Process Annotations
Description: The process in which a virus effects a change in gene expression in its host organism. Gene expression is the process in which a gene's coding sequence is converted into a mature gene product or products (proteins or RNA). This includes the production of an RNA transcript as well as any processing to produce a mature RNA product or an mRNA (for protein-coding genes) and the translation of that mRNA into protein. Some protein processing events may be included when they are required to form an active form of a product from an inactive precursor form. (Gene Ontology, GO_0039656)
Link: http://amigo.geneontology.org/amigo/term/GO:0039656
Set type: biological process
Association: gene-biological process associations from curated gene annotations
Measurement: association by literature curation

Genes (3):
PABPN1 NTRK3 CPSF4
